Transcription factor: Ikzf1 (IKAROS family zinc finger 1) (part 6 of 6)
Species: Mus musculus
Database: UniBind robust binding sites
Method: ChIP-seq peaks with a well-placed motif match, within 1000 bases of a transcription start site; from most of the collection's experiments

Genes with a site, most supported first, continued:
Eef1d, Tigd5, Pycr3, Smpd5, Hsf1, Bop1, Dgat1, Catsperq, Foxh1, Lrrc14, Recql4, Zfp251, Apol10b, Foxred2, Gm26329, Il2rb, Cdc42ep1, ENSMUSG00000097085, Lgals1, H1f0, Gm49544, ENSMUSG00000116287, Csnk1e, Kcnj4, Gm49520,
Dnal4, Cbx6, Npcd, Gm49412, Cbx7, Gm24204, Gm49512, 8430426J06Rik, Gm17597, Polr3h, Gm49487, Mir33, Poldip3, Rnu12, Arfgap3, Ttll12, Gm22890, Shisal1, Prr5, Nup50, Trmu, Gm49548, Celsr1, ENSMUSG00000089680, ENSMUSG00000086424,
Gm22818, ENSMUSG00000093831, Ppp6r2, Mapk8ip2, Cntn1, Gxylt1, ENSMUSG00000116190, Tmem117, Gm41392, Slc38a2, Gm38144, Amigo2, Gm49506, Rapgef3os1, ENSMUSG00000087397, Asb8, Adcy6, Wnt10b, Wnt1, Gm49442, Acvrl1, Krt80, Eif4b, Igfbp6, Itgb7,
Gm4544, Hoxc9, Hoxc5, Itga5, Pde1b, Dnase1, ENSMUSG00000084790, Crebbp, Srl, Glis2, Dnaja3, Nmral1, Gm15835, Smim22, Rogdi, Gm49451, Tnp2, ENSMUSG00000115992, Tnfrsf17, Ercc4, Ntan1, ENSMUSG00000099314, Ube2v2, Fgd4, Tmem191,
P2rx6, Lrrc74b, Scarf2, Dgcr2, Gm20518, Arvcf, Txnrd2, Gm49588, Septin5, Gm49601, Hira, Mrpl40, ENSMUSG00000060811, Iglc3, Iglj3p, Gm43388, Cyp2ab1, Abcc5, Gm18769, Ehhadh, Liph, Igf2bp2, Snord2, Gm31814, A230028O05Rik,
Gm26569, 4632428C04Rik, Gm49645, Pigz, Gm49731, ENSMUSG00000096112, Umps, Adcy5, Kpna1, Fam162a, Mix23, Gm49662, Iqcb1, Ndufb4, Lrrc58, Upk1b, 4932412D23Rik, Drd3, Zdhhc23, Sidt1, ENSMUSG00000116605, Abhd10, Gm9575, ENSMUSG00000116919, Cep97,
Gm8900, Pcnp, ENSMUSG00000097896, Gm49579, Filip1l, Gm37458, Gm20942, Ftdc1, Ftdc2, Cpox, 1700022E09Rik, Riox2, Gm9584, Hspa13, Gm30726, Cxadr, D16Ertd472e, Gm10791, Gm49226, App, Sod1, ENSMUSG00000083226, Epcip, Gm15966, ENSMUSG00000116834,
ENSMUSG00000051297, Clic6, 1700029J03Rik, Gm49617, Sim2, ENSMUSG00000089814, Erg, Ets2, 1600002D24Rik, Pcp4, ENSMUSG00000116620, Zdhhc14, Tmem181a, Dynlt1b, Gm6553, Qki, Prkn, Pacrg, Map3k4, 4732491K20Rik, Gm49959, Acat3, Sod2, Phf10, ENSMUSG00000116655,
Riok2, Gm53028, Fpr2, Fpr3, Gm5092, 9530082P21Rik, Flywch2, Mir5125, Prss41, Eci1, Mlst8, Nherf2, Npw, Hs3st6, Hagh, Unkl, Tsr3, Gnptg, Metrn, Fam234a, Dusp1, Bnip1, Phf1, Syngap1, Gm50295,
Uqcc2, Grm4, ENSMUSG00000002250, Rpl10a, Gm49889, ENSMUSG00000066170, ENSMUSG00000097714, Lhfpl5, Brpf3, 1700030A11Rik, Cpne5, Pi16, Gm50017, Gm50244, Glp1r, Umodl1, Gm50218, ENSMUSG00000118295, Ndufv3, ENSMUSG00000097305, ENSMUSG00000116414, Akap8, Zfp952, ENSMUSG00000092512, H2-K1,
Ring1, Mir219a-1, Gm26940, Mir219c, H2-DMb1, H2-Eb1, ENSMUSG00000092415, Tsbp1, Prrt1, Atf6b, Cfb, Ehmt2, 1110038B12Rik, Gm25744, Ddah2, Ltb, Tnf, Mir6974, Gm16181, H2-D1, Ddr1, ENSMUSG00000086867, ENSMUSG00000098716, Atat1, Mrps18b,
Mir1894, Gnl1, H2-T23, H2-T13, Gm20530, ENSMUSG00000073405, BC023719, 2410017I17Rik, Rpp21, Trim39, Trim26, Gabbr1, Or14q1-ps1, H2-M2, Or5v1, Or5v1b, ENSMUSG00000118642, Crisp3, Crisp1, ENSMUSG00000089849, Aars2, Tmem151b, Dnph1, Bicral, Mdfi,
Gm20596, Trem3, Treml1, Gm49893, ENSMUSG00000103753, Gm20098, Gm41600, Hdgfl2, Kdm4b, Lonp1, Ndufa11, Nrtn, Cd70, Trip10, Adgre1, Nudt12, A930002H24Rik, Arhgap28, Gm49944, Gm49902, Myom1, Spdya, Spdyaos, Capn13, Gm4948,
Gm49881, Gm49883, Memo1, Ltbp1, Gm50029, Gm23125, Arhgef33, Gm10190, Map4k3, ENSMUSG00000054957, Rpl21-ps7, ENSMUSG00000117564, Gm19696, ENSMUSG00000117393, Gm49981, ENSMUSG00000117414, Kcnk12, Gtf2a1l, Gm50024, Mpp7, Gm18763, Cetn1, Gm23350, ENSMUSG00000117573, Cabyr,
Taf4b, Cdh2, B4galt6, Nol4, Dtna, ENSMUSG00000086287, Celf4, ENSMUSG00000097363, Pkd2l2, Hspa9, Dnajc18, ENSMUSG00000118358, C330008A17Rik, Nrg2, Pura, Pfdn1, Ndufa2, Ik, Pcdhb16, 3222401L13Rik, Pcdhga9, Pcdhga10, Pcdhgb7, Gnpda1, Ndfip1,
Fgf1, Arhgap26, Gm15334, ENSMUSG00000118117, Prelid2, Arl14epl, Sema6a, Dtwd2, Gm16283, Dmxl1, Fam170a, Gm41724, Snx2, Snx24, Gm33732, Gm50366, Zfp608, Gm4221, Chsy3, Iigp1, Smim3, Ndst1, ENSMUSG00000080779, Cd74, Mir7220,
Csf1r, Ppargc1b, Mir145a, Ablim3, St8sia3os, Fech, ENSMUSG00000114210, Zfp532, Gm37643, Pmaip1, Psmg2, Cep76, Mc5r, Smad4, Mapk4, 9030625G05Rik, ENSMUSG00000118004, Smad2, Pstpip2, ENSMUSG00000087838, Slc14a2, Gm37015, Gm2176, Atp9b, ENSMUSG00000118012,
Gm52988, Cndp2, Cyb5a, ENSMUSG00000089744, Gm45871, Gal, Lrp5, Gm50374, Gm2141, Kmt5b, Cdk2ap2, Aip, Tmem134, Rps6kb2, Rad9a, Gm30082, ENSMUSG00000093346, ENSMUSG00000117718, Grk2, Kdm2a, Pcx, Rce1, Npas4, LOC132660285, ENSMUSG00000118263,
ENSMUSG00000117807, ENSMUSG00000088909, Gm25432, Ctsw, ENSMUSG00000117966, Rnaseh2c, Fam89b, ENSMUSG00000098462, Capn1, ENSMUSG00000094281, Tm7sf2, Snx15, Slc22a12, Gm54798, Plaat3, ENSMUSG00000118280, Gm25855, Gm25894, Nxf1, ENSMUSG00000118261, Bscl2, ENSMUSG00000114220, Ahnak, Asrgl1, ENSMUSG00000024658,
Best1, Fads3, Tmem216, Tmem132a, Ms4a12, Ms4a1, Gm28935, Ms4a4c, Oosp1, Stx3, Or10v1, Gm45116, Gnaq, Gm17068, Gm50276, Gm50277, Rorb, C730002L08Rik, Mir1192, Fxn, Pip5k1bos, ENSMUSG00000100075, Gm9895, Gm50425, Rln1,
ENSMUSG00000117964, Pdcd1lg2, Ric1, ENSMUSG00000114443, Fas, Ch25h, Gm26902, Ifit3, Slc16a12, Gm50173, Gm32081, ENSMUSG00000087783, ENSMUSG00000114235, A330032B11Rik, Exoc6, Myof, Cep55, Slc35g1, Cyp2c52-ps, Cyp2c37, Gm16027, Dntt, Arhgap19, Frat1, Hoga1,
Golga7b, Gm16541, Cnnm1, Gm47936, ENSMUSG00000118236, Gm50323, Ndufb8, Slf2, Sfxn3, Poll, Dpcd, Gm6813, Borcs7, Pcgf6, Gm50281, Gm45352, Gm50393, Gm16299, Trub1, ENSMUSG00000117871, Eno4, Kcnk18, Gm50440, ENSMUSG00000053117, ENSMUSG00000092655,
ENSMUSG00000117790, Sfxn4, Suv39h2, Bend7, ENSMUSG00000086670, Optn, A230108P19Rik, Usp6nl, ENSMUSG00000118578, ENSMUSG00000102196, Gm37730, Gm17490, ENSMUSG00000080801, Gm37126, Stam, Stamos, Gm13367, Gm13366, Commd3, Hnmt, Il1rn, Anapc2, Ssna1, Sapcd2, Npdc1,
Ajm1, Ubac1, ENSMUSG00000087595, Qsox2, Gpsm1, Dipk1b, Adamtsl2, Rxra, Col5a1, ENSMUSG00000085766, Pierce1, Gm13385, ENSMUSG00000083115, Cercam, ENSMUSG00000039798, Odf2, Endog, Cstad, Asb6, ENSMUSG00000084143, Ncs1, LOC139307843, Fibcd1, Lamc3, ENSMUSG00000050592,
Dnm1, Ptges2, Eeig1, Pip5kl1, ENSMUSG00000075405, Cdk9, Mir2861, Mir3960, Slc2a8, Garnl3, ENSMUSG00000085087, Hspa5, Gm24905, Gm43761, Dab2ip, Gm43760, 9030204H09Rik, ENSMUSG00000081496, Gm13556, Gm13474, Arhgap15, ENSMUSG00000098367, ENSMUSG00000099117, Mmadhc, Gm13483,
Gm13535, Gm13531, Gm13572, ENSMUSG00000082330, Tbr1, Fap, Gca, Grb14, Scn3a, Bbs5, Fastkd1, Erich2, Erich2os, Tlk1, Gm13632, ENSMUSG00000087789, ENSMUSG00000088066, Gm13746, Rapgef4, Ola1, Chrna1os, Chn1, Hoxd8, ENSMUSG00000089015, Fkbp7,
Zfp804a, Gm13686, ENSMUSG00000081801, Gm13684, Gm52948, Rtn4rl2, Cnot12, Or4c116, Or4c122, ENSMUSG00000085471, Cstpp1, Lrp4, Ckap5, Gm9821, Mir6999, Prdm11, ENSMUSG00000075020, Gm13793, Gm10801, Rag2, Commd9, ENSMUSG00000065683, Apip, Pdhx, ENSMUSG00000076233,
Fbxo3, 4931422A03Rik, A930018P22Rik, Prrg4, Pax6, Elp4, Immp1l, Bdnf, Lin7c, Lpcat4, Katnbl1, Scg5, Rasgrp1, Thbs1, Gm13986, Fsip1, ENSMUSG00000084028, Pak6, Ccdc9b, Phgr1, Bahd1, Gm14137, Spint1, Mga, Stard9,
Gm14978, Ppip5k1, B2m, Terb2, Patl2, Duoxa1, Spata5l1, Sema6d, Stard7, ENSMUSG00000103957, Kcnip3, Nphp1, Gm29010, Spdye4c, Gm14011, Gm56350, Gm25703, ENSMUSG00000084328, Oxt, Lzts3, Ddrgk1, Slc4a11, Slc23a2, Gm14051, Fermt1,
Btbd3, Ism1, ENSMUSG00000085071, Flrt3, ENSMUSG00000086384, Zfp133-ps, Slc24a3, Gm11759, Insm1, Ralgapa2, Entpd6, Gins1, Tmem74b, Angpt4, Srxn1, Trib3, Ttll9, Bpifb4, ENSMUSG00000083732, Chmp4b, 2310005A03Rik, Map1lc3a, Pigu, Mir695, Gss,
ENSMUSG00000085010, Gm15557, Norad, Epb41l1, Gm14224, Dlgap4, 4930405A21Rik, ENSMUSG00000074629, Gm14247, Dsn1, Src, Bpi, Lbp, Sack1d, ENSMUSG00000094247, Plcg1, Zhx3, Lpin3, Gm16751, Chd6, Gm45447, L3mbtl1, Sgk2, Gm11455, Kcns1,
Slpi, Rbpjl, ENSMUSG00000086179, Spint5, Mmp9, Gm14397, Cdh22, Gm25569, Ocstamp, Gm28163, Gm11461, ENSMUSG00000084816, Gm14268, Cse1l, Gm23201, ENSMUSG00000077698, Ptgis, Cebpb, A530013C23Rik, Atp9a, Gm14261, Sall4, ENSMUSG00000052368, Tshz2, Bmp7,
Spo11, Ankrd60, Rab22a, Ppp4r1l-ps, Gm18917, Zfp971, Taf4, 4921531C22Rik, Lsm14b, Rbbp8nl, ENSMUSG00000087550, Helz2, ENSMUSG00000084033, Zfp512b, Samd10, Gm25879, Tcea2, Lkaaear1, Pkia, Hey1, Gm37647, ENSMUSG00000088004, Pag1, Gm38335, Impa1,
Gm5150, Cyp7b1, Gm30341, Mtfr1, Pde7a, Cp, Hltf, Mir7007, Gm43674, Fndc3b, ENSMUSG00000065361, ENSMUSG00000102505, Gpr160, Phc3, Kcnmb3, Gnb4, Actl6a, Ccna2, Bltp1, Spry1, Gm43820, Gm43414, Gm5148, Gm20755, Intu,
Slc25a31, 2400006E01Rik, Ndufc1, Naa15, Gm38252, Gm37465, ENSMUSG00000102510, Foxo1, Gm20402, Gm38034, Gm10293, Gm23675, ENSMUSG00000105444, ENSMUSG00000104586, Selenot, Gpr171, Igsf10, Gm38186, ENSMUSG00000103905, Ssr3, Shox2, Rarres1, Il12a, ENSMUSG00000058360, Mir15b,
Mir16-2, Trim59, Nmd3, Gm37576, Npy2r, Plrg1, Gm26771, Gm37876, Gm37025, Etv3l, Ntrk1, Hdgf, Nes, Hapln2, Naxe, Mef2d, ENSMUSG00000097428, Tmem79, ENSMUSG00000096792, Mir7011, Mir1905, Syt11, Hcn3, Efna4, ENSMUSG00000097004,
Gm55835, Jtb, Gatad2b, ENSMUSG00000105350, Snapin, Chtop, S100a2, Crct1, Them4, Rorc, Lingo4, Tdrkh, ENSMUSG00000097515, Gm42463, Tuft1, ENSMUSG00000085250, Selenbp1, ENSMUSG00000084846, Gm15265, Sema6c, Bnipl, Prune1, Ca14, Mtmr11, Sv2a,
H2bc21, Gm20633, H3c14, ENSMUSG00000094812, Lix1l, Ankrd35, Cd160, Gphr, Gja5, Fmo5, Tent5c, ENSMUSG00000053957, ENSMUSG00000106227, Igsf3, Gm42939, Gm43135, Gm43134, Casq2, Tspan2, Tspan2os, Sycp1, Gm43387, ENSMUSG00000106371, ENSMUSG00000104973, Gm29572,
ENSMUSG00000089999, Tafa3, ENSMUSG00000105355, Gm43848, ENSMUSG00000000562, Gm53046, Kcna2, A630076J17Rik, Gm12502, Atxn7l2, Elapor1, Clcc1, Gpsm2, Gm43097, ENSMUSG00000105371, S1pr1, Gm9889, Cdc14a, Gm29736, Gm42994, Gm15399, Camk2d, Gm43005, Gm42515, Gm42514,
Cfi, Casp6, Mcub, Gm42663, Gm43522, ENSMUSG00000104579, Gm42449, Npnt, Slc9b1, Cisd2, Gm9408, Gm567, Gm42610, Gm25080, Adh5, ENSMUSG00000105396, Gbp2b, Gm42704, ENSMUSG00000105811, Dnai3, Ssx2ip, Spata1, Gng5, ENSMUSG00000048652, ENSMUSG00000103334,
Ifi44, Pigk, ENSMUSG00000090163, Gm43486, Cfap418, ENSMUSG00000106355, Ccne2, Ints8, Gm11822, Gm11833, Gem, ENSMUSG00000085027, ENSMUSG00000084408, ENSMUSG00000078772, Ggh, Klhl32, Bach2, Ube2j1, 4933421O10Rik, 4930509K18Rik, ENSMUSG00000095871, Gm25637, Aqp3, Dctn3, Atp8b5,
ENSMUSG00000087142, Msmp, Fam221b, Tmem8b, ENSMUSG00000088532, Mir5120, ENSMUSG00000102880, Shb, Gm12408, ENSMUSG00000085876, Ccdc180, Anp32b, Gm16731, Coro2a, Stx17, ENSMUSG00000080850, Gm12461, ENSMUSG00000083735, Fsd1l, Gm12507, Gm12506, ENSMUSG00000092753, Zkscan16, Ptgr1, ENSMUSG00000083979,
Rnf183, Whrn, Dmac1, Ttc39b, Hacd4, Ifna-ps1, Ifna13, Gm13283, Gm49891, Cdkn2b, Gm12655, Tek, Jun, Cyp2j13, Nfia, ENSMUSG00000070891, Pgm1, 0610043K17Rik, BB031773, Usp24, Fam151a, Gm12746, Ndc1, Glis1, ENSMUSG00000092723,
ENSMUSG00000085549, Lrp8os3, Echdc2, ENSMUSG00000083957, Zfyve9, Rab3b, Rnf11, Dmrta2, ENSMUSG00000085256, Bend5, Foxd2, Foxd2os, Atpaf1, Lrrc41, Uqcrh, ENSMUSG00000082592, ENSMUSG00000098491, Hpdl, Zswim5, Urod, ENSMUSG00000086890, Eif2b3, Tmem53, Armh1, B4galt2,
Gm12841, Ipo13, Hyi, Ebna1bp2, Cfap57, Gm12866, Foxo6os, Mfsd2a, ENSMUSG00000086443, Bmp8b, Heyl, Utp11, Fhl3, 1700125G02Rik, Tmem35b, Gm12958, Phc2, Zfp362, Hpca, Gm15906, Nhsl3, Marcksl1, Iqcc, Txlna, Ptp4a2,
ENSMUSG00000073753, Adgrb2, Tinagl1, Fabp3, Laptm5, Matn1, Tmem200b, Gm12992, Gm50475, ENSMUSG00000070717, Gm37711, ENSMUSG00000080597, Rab42, Snora73b, Atp5if1, Gm12999, Dnajc8, Map3k6, Tent5b, Gpatch3, Gm29942, Gm12985, Gm22523, Ubxn11, Zpld2,
Zfp593os, Trim63, Slc30a2, Extl1, Maco1, Runx3, ENSMUSG00000086884, Clic4, Stpg1, Grhl3, ENSMUSG00000088179, Pithd1, Gm13009, E2f2, Asap3, Zbtb40, ENSMUSG00000085833, Gm13002, Usp48, Rap1gap, Rap1gapos, Cda, Pla2g2c, Ubxn10, Pla2g2f,
Iffo2, Gm13027, Spata21, ENSMUSG00000085395, Ctrc, Efhd2, Gm29367, Tmem51, Tmem51os1, Prdm2, Zfp268, Miip, Fv1, Plod1, Mtor, Pgd, Ctnnbip1, Pik3cd, Gm53001, ENSMUSG00000082140, Zbtb48, Tnfrsf25, Gm13096, Gm13645, Nphp4,
ENSMUSG00000097871, Prdm16, Prdm16os, Ttc34, Fndc10, C1qtnf12, Sdf4, B3galt6, Gm25982, Samd11, ENSMUSG00000111895, Cdk6, Gm42435, ENSMUSG00000092698, Gm43679, Cyp51, Steap4, ENSMUSG00000105068, ENSMUSG00000105870, Gm42834, Magi2, Rpl31-ps21, Gsap, Gm43215, A930003O13Rik,
Kmt2e, ENSMUSG00000088359, Gm43566, Nup42, Atg9b, Fastk, Agap3, Mir671, Galnt11, ENSMUSG00000054116, Gm43776, Paxip1, Gm43611, En2, Adgrf3, Selenoi, Mapre3, Preb, ENSMUSG00000088514, Gm15615, Ctbp1, Gm42965, Nsd2, Lrpap1, Grpel1,
2210406O10Rik, Gm42936, Gm42507, Bloc1s4, Gm43701, Mrfap1, Wfs1, Crmp1, Gm42553, ENSMUSG00000072962, ENSMUSG00000105519, Qdpr, Gm43177, Gm43180, Pi4k2b, Gm40304, Gm22559, Gm3716, Gm42565, Tlr1, ENSMUSG00000087748, Lias, Rpl9, Gm43004, 9130230L23Rik,
Gm43795, Uchl1, Uchl1os, ENSMUSG00000097840, ENSMUSG00000106832, Shisa3, ENSMUSG00000106947, Gm42466, Commd8, Corin, Gm42571, Gm42734, Spata18, Rasl11b, Scfd2, Chic2, Kit, Kdr, Tmem165, Cep135, Hmgn2-ps1, Epha5, Dck, Areg, Parm1,
1700063O14Rik, ENSMUSG00000088949, Ccdc158, Gm43681, Fras1, Gm42602, Gm42601, Gm43148, Gm43145, Paqr3, ENSMUSG00000105801, ENSMUSG00000089809, Vamp9, Hnrnpdl, ENSMUSG00000088742, ENSMUSG00000087611, Slc10a6, Aff1, Mir5619, Gm43545, Gm43333, ENSMUSG00000096561, Gbp10, ENSMUSG00000085771, Zfp644,
Gm28039, Gm43423, Glmn, Rpap2, 4930428O21Rik, ENSMUSG00000072769, Tmem271rt, Pcgf3, Cplx1, Dgkq, Zfp1007, A430073D23Rik, Gm35315, Golga3, ENSMUSG00000086247, Fbrsl1, Gm42596, Galnt9, Ulk1, Ttc28, Gm42778, Mn1, Ccdc121rt3, Gm43094, ENSMUSG00000085713,
Cmklr1, Gm17122, Gm43335, Gm13823, Pop5, Gm13832, Gcn1, ENSMUSG00000090728, Gm13838, Gm43122, Fbxo21, ENSMUSG00000088085, Tesc, Gm42545, Fbxw8, Gm43274, Gm43051, Tbx3, ENSMUSG00000106825, Ddx54, Rita1, Oas3, Gm43069, Rph3a, Gm42930,
Gm42020, Naa25, Tmem116, Aldh2, Gm42879, ENSMUSG00000105795, Cux2, Tctn1, Gm10064, Rnf34, Gm15751, Zcchc8, Arl6ip4, Pitpnm2os1, Gm42425, Stx2, Nupr2, Vkorc1l1, Tpst1, Gm43481, Gtf2i, Gm43480, ENSMUSG00000106691, Eif4h, Cldn4,
Pom121, Gm42731, Ccl24, Por, Dtx2, Rasa4, Gm38082, Vgf, Serpine1, ENSMUSG00000106058, ENSMUSG00000106237, ENSMUSG00000081228, Nyap1, Pilrb2, Gm43495, Nxpe5, Sun1, Cyp2w1, C130050O18Rik, Chlsn, Elfn1, ENSMUSG00000087248, Eif3b, Iqce, Foxk1,
Actb, Gm43378, Grid2ip, Trrap, Smurf1, Arpc1b, Plut, Flt3, Mtus2, Gm15721, Gm43600, Gm50627, Gm42791, 5930430L01Rik, 2310047D07Rik, B3glct, Fry, Gm43598, ENSMUSG00000092806, Dlx6, ENSMUSG00000089890, Glcci1, Gm36503, D830026I12Rik, ENSMUSG00000098567,
ENSMUSG00000098767, ENSMUSG00000098874, ENSMUSG00000098525, ENSMUSG00000099244, Gm22267, Arf5, Impdh1, Hilpda, Gm17172, Flnc, Kcp, ENSMUSG00000097137, Smo, Smkr-ps, ENSMUSG00000095989, Ube2h, 1700095J07Rik, Zc3hc1, ENSMUSG00000086542, Klf14, Lrguk, Slc35b4, Bpgm, Wdr91, Slc23a4,
Klrg2, Gm26008, 8030453O22Rik, Dennd11, Wee2, Prss37, Or9a4, Gm38294, Trbv5, Trbj2-1, Trbd2, Clcn1, Tas2r126, Tcaf2, Ezh2, Gm44141, Zfp775, Gimap8, Gimap3, Gm7932, Gpnmb, Npy, Hoxa1, Hotairm1, ENSMUSG00000098537,
ENSMUSG00000099248, Hoxa13, ENSMUSG00000098484, Creb5, Scrn1, Plekha8, Gm44185, Mindy4, Pde1c, Avl9, Snca, Hpgds, Gng12, ENSMUSG00000053442, Gm4761, ENSMUSG00000104819, Igkv1-132, Igkv1-131, Igkv14-126-1, Igkv11-125, Igkv9-120, Igkv1-117, Igkv2-109, Igkv15-101, Igkv4-90,
Gm42542, Igkv4-86, Gm43710, Igkv4-81, Igkv4-77, Igkv4-63, Igkv4-62, Igkv4-61, Igkv4-57-1, Igkv4-54, Igkv4-53, Igkv4-50, Igkv5-39, Igkv12-38, Igkv1-35, Igkv8-34, Igkv8-28, ENSMUSG00000105727, Gm43218, Igkv6-15, Gm42667, Gm42720, Igkv3-12, Igkv3-5, Igkv3-3,
Igkv3-1, Rpl34-ps1, Gm44110, Cd8a, Polr1a, Ptcd3, Atoh8, Tmem150a, Ggcx, Gm26640, Dnah6, ENSMUSG00000108264, Pcgf1, ENSMUSG00000108780, Gm25054, Gm6342, Zfp638, Cyp26b1, ENSMUSG00000072950, Nat8f2, Dusp11, A430078I02Rik, Mxd1, Gm44418, Antxr1,
Gm44414, Cfap92, Efcc1, Gm44210, Gp9, Hmces, Gm26636, ENSMUSG00000068689, Rpn1, Mir6376, Mgll, Mcm2, ENSMUSG00000087799, Slc41a3, 4930590J08Rik, ENSMUSG00000045095, Frmd4b, Cntn4, Gm15631, Trnt1, Crbn, Setmar, Gm17055, Lmcd1, Irak2,
Gm15083, Or13a1, Gm18485, Zfp239, Ankrd26, Erc1, Gm44124, Atp6v1e1, Gm44260, Pex26, Usp18, Gm44148, Slc6a12, Gm16557, Clstn3, C1rl, Mir200c, Gm15884, Lrrc23, Lag3, Chd4, Mir8113, ENSMUSG00000101162, Kcna5, Tspan9,
ENSMUSG00000056771, Tulp3, Gm26770, Rhno1, Gm44371, ENSMUSG00000037827, ENSMUSG00000107946, Clec2i, Gm15987, ENSMUSG00000098359, Gm16186, Clec2m, Gm44243, Gm18688, Gm44247, Gm43982, Lrp6, ENSMUSG00000107728, Borcs5, Gprc5a, Gm22881, Ube2q2l, Dera, Ldhb, Gm31108,
Bhlhe41, Gm44270, Gm17216, Tmtc1, Gm15781, Gm20553, Rdh13, Gm15873, Syt5, Ptprh, Hspbp1, Tmem238, Rpl28, Nat14, Ssc5d, Sbk3, Zfp579, Zfp784, Gm15510, Zfp583, Zfp418, Crxos, Napa, Slc8a2, Gm45409,
Inafm1, Arhgap35, Gm44589, Strn4, Fkrp, Pnma8a, Ccdc61, Irf2bp1, Dmpk, Eml2, Mir330, Ercc2, Klc3, Ckm, Gm45167, Gm44651, Zfp109, Kcnn4, Cadm4, Pinlyp, Ethe1, Zfp575, Atp1a3, ENSMUSG00000108523, ENSMUSG00000108579,
Exosc5, Cyp2s1, Gm46015, Numbl, ENSMUSG00000084974, Sptbn4, Pld3, 2310022A10Rik, Gm26891, Dll3, Fbxo27, Fbxo17, Capn12, Fam98c, ENSMUSG00000099098, 2200002D01Rik, Dpf1, Zfp940, Gm26554, ENSMUSG00000063623, Gm26810, E130208F15Rik, ENSMUSG00000109049, Arhgap33, Etv2,
Rbm42, Mir7050, Gm10640, ENSMUSG00000099536, Gm25922, Gm35611, Cebpa, Rhpn2, Nudt19, Ankrd27, Ccne1, Plekhf1, Zfp788, Zfp976, Klk8, Klk4, Klk1b12-ps, Klk1b16, Gm45122, Gm26247, Shank1, Emc10, Garin5a, Pold1, Fcgrt,
Snord32a, Mir7055, Slc6a16, Gm23585, ENSMUSG00000084519, Ftl1, ENSMUSG00000110350, Fut1, ENSMUSG00000003271, Lmtk3, Grwd1, ENSMUSG00000110020, Grin2d, Gm45674, Nomo1, Gm45737, Gm45041, Gm45282, Nav2, Htatip2, Prmt3, ENSMUSG00000095154, Mkrn3, Peg12, ENSMUSG00000108620,
Mtmr10, Gm45212, Tars3, Gm45213, Snrpa1, Chsy1, Gm23042, Aldh1a3, Arrdc4, Gm44645, Fam174b, ENSMUSG00000091890, St8sia2, Sv2b, 1500012K07Rik, AU020206, Mrps11, Mrpl46, Abhd2, ENSMUSG00000108387, Mesp1, Mesp2, Prc1, Unc45a, Man2a2,
Crtc3, Gm44967, Ndufs6b, ENSMUSG00000093107, Mir1839, ENSMUSG00000109194, Gm44916, ENSMUSG00000084462, 4933406J10Rik, Tmc3, Abhd17c, ENSMUSG00000097016, 2610206C17Rik, Rab38, Tmem135, Gm44861, Gm45223, Gm15416, Gm44633, Nars2, Usp35, Kctd21, Ndufc2, Gm44980, Lrrc32,
ENSMUSG00000055446, Thap12, ENSMUSG00000086477, Wnt11, ENSMUSG00000053360, Gm18959, Chrdl2, Pgm2l1, Gm34821, Ucp3, Ucp2, P2ry2, Atg16l2, Stard10, Gm45319, Art1, Art5, Stim1, Or52b4i, Gm45527, Or51d1, Or52d1, Gm45885, Smpd1, Apbb1,
Dnhd1, Gvin1, ENSMUSG00000095457, Nlrp10, Trim66, Dennd2b, Dennd5a, Adm, Ctr9, Zbed5-ps, Tead1, Gm15994, Pde3b, 4933406I18Rik, Cyp2r1, ENSMUSG00000084492, Rps15a, Smg1, 4930583K01Rik, Gm44588, Igsf6, 1700025J12Rik, 4933432K03Rik, Gm44663, Gm45092,
Il4ra, Katnip, Gtf3c1, Mir7058, Cd19, Gm25579, Mapk3, Tbx6, Cdipt, Cdiptos, Maz, Dctpp1, Sephs2, ENSMUSG00000108760, Zfp747l1, Ctf2, ENSMUSG00000108437, Gm22809, Itgax, Bag3, Gm44674, Acadsb, Ikzf5, Hmx3, Chst15,
Nkx1-2, Gm15582, Gm15718, Edrf1, 5830432E09Rik, Mgmt, Gm45682, Bnip3, ENSMUSG00000110115, Mir202, ENSMUSG00000085354, Mir7686, Fuom, Or13a19, Cimap1a, Ano9, Phrf1, Cdhr5, Taldo1, Snora52, Krtap5-25, Tnnt3, Igf2, Ins2, Cd81,
R74862, Tnfrsf26, E230032D23Rik, Tnfrsf22, Tnfrsf23, Cttn, Gm14376, Gm44930, ENSMUSG00000108977, Zfp358, Mcoln1, Rprl3, Evi5l, ENSMUSG00000109462, Efnb2, Arglu1, 4833411C07Rik, Gm44956, Irs2, 9530052E02Rik, Gm44714, Spaca7b, ENSMUSG00000088641, ENSMUSG00000091443, Slc9d1,
Dcun1d2, ENSMUSG00000107742, 1700029H14Rik, Tdrp, ENSMUSG00000106670, Arhgef10, Gm37844, Angpt2, Agpat5, Nek3, ENSMUSG00000054822, Kat6a, Gm45555, Tcim, Adam3, Adam5, Gm45745, Gm45237, Gm45411, Gm45413, Rnf122, Dctn6, Saraf, Gm35520, Lonrf1,
Msr1, Gm16192, Mtus1, Sorbs2, Gm45253, Acsl1, Casp3, Primpol, ENSMUSG00000109759, Gm7419, Hand2os1, 1700001D01Rik, Msmo1, Klhl2, Gm32568, Nat3, Gm19170, ENSMUSG00000110514, Nr2c2ap, Slc25a42, Armc6, Sugp2, Klhl26, Pgpep1, Jund,
Il12rb1, Kcnn1, ENSMUSG00000020887, Slc5a5, Use1, Nr2f6, Ushbp1, Mrpl34, Dda1, Ano8, Ccdc194, Slc27a1, Mir6769b, ENSMUSG00000084610, Gm18924, Gm45544, Klf2, Nr3c2, ENSMUSG00000109873, Gm39288, Gm45602, Otud4, Gm45435, Gm45538, Or10k2,
ENSMUSG00000084682, ENSMUSG00000105569, ENSMUSG00000105878, Prkaca, Misp3, Mir1199, Nanos3, Yju2b, Nacc1, Rad23a, Calr, ENSMUSG00000003812, ENSMUSG00000092826, Gm25506, Zfp791, Gm45496, Nkd1, Aktip, Gm45666, Irx3, Irx5, Lpcat2, ENSMUSG00000109669, Mt2, Gm15889,
Arl2bp, Cx3cl1, Polr2c, Ccdc102a, Adgrg5, Gm45812, Mmp15, Ndrg4, ENSMUSG00000110661, Gm32122, Cdh5, Bean1, Dync1li2, ENSMUSG00000110630, Rrad, Gm33023, Phaf1, Nol3, Ctcf, Agrp, Gm5914, Thap11, Pskh1, Dpep2nb, Nfatc3,
Pla2g15, Slc7a6, Has3, Tmed6, Cyb5b, Rps26-ps1, Gm38042, Il34, ENSMUSG00000085068, Fcsk, Mir3473d, Aars1, Fa2h, Cfdp1, Tmem231, Syce1l, 4933408N05Rik, Atmin, Gan, Rps13-ps4, Mthfsd, Gm27030, ENSMUSG00000110631, Gm45353, Gm26497,
Piezo1, Gm10612, A530010L16Rik, ENSMUSG00000065915, Chmp1a, Spata33, Spata2l, Rab4a, Abcb10, Mir1967, Sprtn, Tarbp1, Gm26397, Tomm20, Gm32856, Casp4, Cfap300, Trpc6, Pgr, Gm16833, Arhgap42, 1700019J19Rik, Gm47154, Slc36a4, Mir1900,
Gm47079, Ilf3, Qtrt1, Gm16853, ENSMUSG00000111812, Kank2, 1810064F22Rik, ENSMUSG00000098940, Dpy19l2, Acad8, Thyn1, Gm48796, Gm48901, Adamts8, ENSMUSG00000111673, St14, Aplp2, Prdm10, 4930517E14Rik, Arhgap32, Gm22060, Gm31871, Gm3331, ENSMUSG00000066771, Tmem218,
Gm47633, Robo3, Or8g4, Or8g2, Or10d5b, Or10g7, Gm35177, ENSMUSG00000111504, ENSMUSG00000064791, Bsx, ENSMUSG00000110747, Mir100hg, 4930546K05Rik, Tlcd5, Gm30373, Mcam, ENSMUSG00000097617, Upk2, ENSMUSG00000060380, Gm47205, ENSMUSG00000111082, Gm47596, Scn4b, Tagln, Gm47197,
Zw10, ENSMUSG00000105991, Tmprss5, Drd2, Ncam1, Dixdc1, Hoatz, Fdx1, Exph5, Acat1, Dmxl2, Idh3a, Ube2q2, Etfa, Scaper, Gm7435, Ptpn9, Scamp2, Gm17231, Mir6385, Cd276, ENSMUSG00000103486, Hexa, Parp6, Myo9a,
Senp8, ENSMUSG00000111147, 4933433G08Rik, ENSMUSG00000074256, Gm34424, Gm19208, Paqr5, Calml4, 2300009A05Rik, Gm16759, Gm36033, Igdcc4, Kbtbd13, Pif1, Aph1c, Gm17098, Vps13c, Foxb1, Fam81a, Sltm, ENSMUSG00000111631, Lipc, Aldh1a2, Myzap, ENSMUSG00000097211,
Tex9, ENSMUSG00000096559, Rsl24d1, Gm20649, Myo5a, Gm26377, Gm47430, Col12a1, ENSMUSG00000099016, Irak1bp1, Lca5, Gm28552, Sh3bgrl2, Gm2109, Elovl4, Tent5a, Ube3d, Rwdd2a, Pgm3, ENSMUSG00000094179, 9430037G07Rik, 9330159M07Rik, Gm26611, Gm29608, Morf4l1,
Plscr2, ENSMUSG00000111019, Gm37805, Pcolce2, Gm16127, Xrn1, C78334, Gk5, Lrrc78, ENSMUSG00000100522, Zbtb38, Rbp2, Mrps22, Faim, ENSMUSG00000103857, Slc35g2, Inhca, Bfsp2, Gm38032, Gm29154, Ackr4, Gm47000, Gm38314, Col6a6, Col6a5,
Poc1a, Pcbp4, Tex264, Mapkapk3, Gm17041, Tusc2, Hyal2, Gnai2, Mon1a, ENSMUSG00000088955, 4930447F24Rik, Usp4, Prkar2a, Celsr3, Plxnb1, Nme6, ENSMUSG00000070282, Nradd, Prss42, Prss50, Gm10030, Ltf, Mlh1, Epm2aip1, Trank1,
Gm43236, 2900079G21Rik, Bcl2a1c, Crtap, Gm4668, Eomes, Golga4, Gm45897, Itga9, Ctdspl, Xylb, Rpsa, Gm24044, ENSMUSG00000111028, Gm17157, Gm47095, Gm47097, Ss18l2, Ano10, Gm26797, Lars2, Shroom4, Ccdc22, Gm36995, Prickle3,
Plp2, Praf2, Gripap1, Slc35a2, Pqbp1, Timm17b, Hdac6, Gm6787, Porcn, Ftsj1, Mid1ip1, Gm14493, 1810030O07Rik, 5730405O15Rik, Rpl3-ps1, Kdm6a, Chst7, ENSMUSG00000082855, Jade3, Ndufb11, Rbm10, Zfp182, Zfp300, Il13ra1, Gm15008,
Septin6, Zbtb33, Lamp2, Aifm1, Rbmx2, ENSMUSG00000086173, Mir351, Mir503hg, Atp11c, Ids, Mtm1, Zfp275, Dusp9, Srpk3, Naa10, Gm14846, Tafazzin, ENSMUSG00000015290, Gab3, ENSMUSG00000048709, Rab39b, Pls3, Pdk3, Fam90a1b, Apoo,
ENSMUSG00000081796, Gspt2, Zc4h2, ENSMUSG00000081397, Yipf6, Stard8, Efnb1, Awat2, Gdpd2, ENSMUSG00000085314, Gm14902, ENSMUSG00000084284, Rps4x, Chic1, ENSMUSG00000098262, ENSMUSG00000081004, Mir421, Mir374b, Mir374c, Ftx, ENSMUSG00000099126, Zdhhc15, Atrx, Cox7b, Fndc3c1,
Gm24622, Gm9200, P2ry10b, Gpr174, Tasl2, Pcdh11x, Nap1l3, Tspan6, Cenpi, Timm8a1, ENSMUSG00000102207, Armcx6, Rnf128, Rbm41, Prps1, Col4a6, Nxt2, Mir652, Amot, Gm54363, Tro, Fgd1, Tsr2, Iqsec2, Kantr,
ENSMUSG00000082810, Phka2, Ap1s2, Siah1b, Gemin8, Gpm6b, Tlr7, Msl3, Arhgap6, Gm15261, Hccs, Gm15246, Asmt
